# TEAD4 (TEA domain transcription factor 4) (part 7 of 8)

Organism: Homo sapiens
Source: GTRD 20.06
Method: at least one ChIP-seq meta-cluster of the factor in the promoter, -1000 to +100 bp from the transcription start site

Bound genes, continued:
PRCC, PRCD, PRCP, PRDM1, PRDM10, PRDM10-DT, PRDM11, PRDM14, PRDM15, PRDM16, PRDM16-DT, PRDM2, PRDM4, PRDM5, PRDM6, PRDM6-AS1, PRDM8, PRDX1, PRDX2, PRDX3, PRDX4, PRDX5, PRDX6, PREB, PRECSIT,
PRELID1, PRELID2, PRELID3A, PRELID3BP5, PREPL, PREX1, PREX2, PRG2, PRH1, PRH1-PRR4, PRICKLE1, PRICKLE2, PRICKLE2-AS1, PRICKLE2-AS3, PRICKLE2-DT, PRICKLE4, PRIM1, PRIM2, PRIMA1, PRIMPOL, PRKAA1, PRKAB1, PRKAB1-AS1, PRKAB2, PRKACA,
PRKACB, PRKAG1, PRKAG2, PRKAG2-AS2, PRKAG3, PRKAR1A, PRKAR2A, PRKAR2A-AS1, PRKAR2B, PRKCA, PRKCB, PRKCD, PRKCE, PRKCH, PRKCH-AS1, PRKCI, PRKCQ, PRKCQ-AS1, PRKCSH, PRKCZ, PRKCZ-DT, PRKD1, PRKD2, PRKD3, PRKD3-DT,
PRKDC, PRKG1, PRKG1-AS1, PRKG2-AS1, PRKN, PRKRA, PRKRIP1, PRLHR, PRLR, PRMT1, PRMT2, PRMT2IP, PRMT3, PRMT5, PRMT5-DT, PRMT6, PRMT7, PRMT9, PRND, PRNP, PRO1804, PROC, PROCA1, PRODH2, PRODHLP,
PROKR1, PROM1, PROM2, PROP1, PRORP, PROS1, PROSER1, PROSER2, PROSER2-AS1, PROSER3, PROX1-AS1, PROX2, PRP4K, PRPF18, PRPF19, PRPF3, PRPF31, PRPF38A, PRPF38AP2, PRPF38B, PRPF39-DT, PRPF4, PRPF40A, PRPF40B, PRPF6,
PRPF8, PRPH, PRPS1, PRPSAP1, PRPSAP2, PRR11, PRR13, PRR14, PRR14L, PRR15, PRR16, PRR19, PRR3, PRR4, PRR5, PRR5-ARHGAP8, PRR5L, PRR7, PRR9, PRRC1, PRRC2A, PRRC2B, PRRG2, PRRG4, PRRT1,
PRRT1B, PRRT2, PRRT3, PRRT3-AS1, PRRT4, PRRX1, PRRX2-AS1, PRSS1, PRSS12, PRSS16, PRSS2, PRSS22, PRSS23, PRSS27, PRSS3, PRSS30P, PRSS35, PRSS36, PRSS48, PRSS51, PRSS56, PRSS8, PRTFDC1, PRTG, PRUNE1,
PRUNE2, PRX, PRXL2A, PRXL2B, PRXL2C, PSAP, PSAPL1, PSAT1, PSCA, PSD, PSD3, PSD3-AS1, PSD4, PSEN1, PSEN2, PSENEN, PSG8-AS1, PSIP1, PSKH1, PSMA1, PSMA2P3, PSMA3, PSMA3-AS1, PSMA4, PSMA5,
PSMA6, PSMA7, PSMA8, PSMB1, PSMB11, PSMB3, PSMB4, PSMB5, PSMB6, PSMB7, PSMB8, PSMB9, PSMC1, PSMC1P7, PSMC2, PSMC3, PSMC3IP, PSMC4, PSMC5, PSMC6, PSMD1, PSMD10, PSMD10P3, PSMD11, PSMD12,
PSMD13, PSMD14, PSMD14-DT, PSMD2, PSMD3, PSMD4, PSMD5, PSMD6, PSMD7, PSMD7-DT, PSMD8, PSMD9, PSME2, PSME2P3, PSME3, PSME3IP1, PSME4, PSMF1, PSMG1, PSMG2, PSMG3, PSMG3-AS1, PSMG4, PSORS1C1, PSORS1C2,
PSPC1, PSPH, PSRC1, PSTK, PSTPIP2, PTAR1, PTBP1, PTBP2, PTBP3, PTCD1, PTCD2, PTCD3, PTCH1, PTCH2, PTCHD1, PTCHD4, PTDSS1, PTDSS2, PTEN, PTER, PTGDR, PTGDS, PTGER2, PTGER4, PTGES2,
PTGES2-DT, PTGES3, PTGES3L, PTGES3L-AARSD1, PTGFR, PTGFRN, PTGIR, PTGIS, PTGR1, PTGR2, PTGR3, PTGS1, PTGS2, PTH1R, PTHLH, PTK2, PTK2B, PTK6, PTK7, PTMA, PTMS, PTOV1, PTOV1-AS1, PTP4A1, PTP4A2,
PTPA, PTPDC1, PTPMT1, PTPN1, PTPN11, PTPN12, PTPN13, PTPN14, PTPN18, PTPN2, PTPN21, PTPN22, PTPN23, PTPN23-DT, PTPN3, PTPN4, PTPN5, PTPN7, PTPN9, PTPRA, PTPRB, PTPRC, PTPRC-AS1, PTPRD, PTPRD-DT,
PTPRE, PTPRF, PTPRG, PTPRG-AS1, PTPRH, PTPRJ, PTPRK, PTPRM, PTPRN, PTPRN2, PTPRR, PTPRS, PTPRU, PTRH1, PTRH2, PTRHD1, PTS, PTTG1, PTTG1IP, PTX3, PUF60, PUM1, PUM2, PUM3, PURA,
PURB, PURG, PURPL, PUS1, PUS10, PUS3, PUS7, PUS7L, PUSL1, PVR, PVT1, PWP1, PWWP2A, PWWP3A, PXDC1, PXDN, PXK, PXMP2, PXMP4, PXN, PXN-AS1, PXT1, PXYLP1, PYCARD-AS1, PYCR1,
PYCR2, PYCR3, PYGB, PYGL, PYGM, PYGO1, PYGO2, PYM1, PYROXD1, PYROXD2, PYURF, QARS1, QDPR, QKI, QPCTL, QPRT, QRICH1, QRSL1, QSER1, QSOX1, QTGAL, QTMAN, QTRT1, QTRT2, R3HCC1,
R3HCC1L, R3HDM1, R3HDM2, R3HDM2-DT, R3HDM4, R3HDML, RAB10, RAB11A, RAB11B, RAB11B-AS1, RAB11FIP1, RAB11FIP2, RAB11FIP3, RAB11FIP4, RAB11FIP5, RAB13, RAB17, RAB17-DT, RAB18, RAB1A, RAB1B, RAB20, RAB21, RAB22A, RAB23,
RAB24, RAB25, RAB26, RAB27A, RAB28, RAB29, RAB2A, RAB2B, RAB30, RAB30-DT, RAB31, RAB33B, RAB33B-AS1, RAB34, RAB35, RAB37, RAB39A, RAB39B, RAB3A, RAB3C, RAB3D, RAB3GAP1, RAB3GAP2, RAB3IL1, RAB3IP,
RAB3IP-DT, RAB40A, RAB40C, RAB43, RAB4A, RAB4A-AS1, RAB4B, RAB5A, RAB5B, RAB5C, RAB5IF, RAB6A, RAB6B, RAB6C-AS1, RAB7A, RAB8A, RAB9A, RABAC1, RABEP1, RABEP2, RABEPK, RABGAP1, RABGAP1L, RABGAP1L-DT, RABGEF1,
RABGGTA, RABGGTB, RABIF, RABL2B, RABL3, RABL6, RAC1, RAC3, RACGAP1, RACK1, RACK1P2, RAD1, RAD17, RAD18, RAD21, RAD21L1, RAD23A, RAD23B, RAD50, RAD51, RAD51-AS1, RAD51AP1, RAD51AP2, RAD51B, RAD51C,
RAD51D, RAD52, RAD54B, RAD54L, RAD9A, RAD9B, RADIL, RAE1, RAET1E-AS1, RAET1L, RAF1, RAG1, RAI1, RAI14, RALA, RALB, RALBP1, RALGAPA1, RALGAPB, RALGDS, RALGPS1, RALGPS2, RALY, RALYL, RAMAC,
RAMP1, RAMP2, RAMP2-AS1, RAMP3, RAN, RANBP1, RANBP10, RANBP17, RANBP2, RANBP3, RANBP3-DT, RANBP3L, RANBP6, RANBP9, RANGRF, RAP1A, RAP1B, RAP1GAP, RAP1GAP2, RAP1GAP2-AS1, RAP1GDS1, RAP2A, RAP2B, RAPGEF1, RAPGEF2,
RAPGEF3, RAPGEF4, RAPGEF5, RAPGEF6, RAPGEFL1, RAPH1, RAPSN, RARA, RARB, RARG, RARS1, RARS2, RASA2, RASA3, RASAL1, RASAL2, RASAL2-AS1, RASAL3, RASD1, RASEF, RASGEF1A, RASGEF1B, RASGEF1C, RASGRF1, RASGRF2,
RASGRP2, RASGRP3, RASIP1, RASL10B, RASL11A, RASL11B, RASL12, RASSF1, RASSF1-AS1, RASSF10, RASSF2, RASSF3, RASSF3-AS1, RASSF4, RASSF5, RASSF6, RASSF7, RASSF8, RASSF8-AS1, RAVER1, RAVER2, RAX, RB1, RB1-DT, RB1CC1,
RBAK, RBAK-RBAKDN, RBBP5, RBBP7, RBBP8, RBBP8-AS1, RBBP8NL, RBBP9, RBCK1, RBFA, RBFOX1, RBFOX2, RBFOX3, RBIS, RBKS, RBL1, RBL2, RBM10, RBM11P1, RBM12, RBM12B, RBM12B-DT, RBM14, RBM14-RBM4, RBM15,
RBM15-AS1, RBM15B, RBM17, RBM18, RBM19, RBM20, RBM22, RBM23, RBM24, RBM25, RBM26, RBM26-AS1, RBM27, RBM27-POU4F3, RBM28, RBM3, RBM33, RBM33-DT, RBM34, RBM38, RBM39, RBM39P1, RBM4, RBM41, RBM42,
RBM43, RBM45, RBM47, RBM48, RBM4B, RBM5, RBM6, RBM7, RBM8A, RBMS1, RBMS2, RBMS3, RBMS3-AS1, RBMS3-AS2, RBMS3-AS3, RBMX2P1, RBMXL1, RBP1, RBP2, RBP4, RBP5, RBPJ, RBPJL, RBPMS, RBPMS-AS1,
RBSN, RBX1, RC3H1, RC3H1-DT, RC3H2, RCAN1, RCAN2, RCAN2-DT, RCAN3, RCBTB1, RCBTB2, RCC1, RCC1L, RCC2, RCC2-AS1, RCCD1, RCE1, RCHY1, RCL1, RCN1, RCN2, RCOR1, RCOR2, RCOR3, RD3,
RDH10, RDH10-AS1, RDH11, RDH13, RDH14, RDH5, RDM1P5, RDUR, RDX, REC8, RECQL, RECQL4, RECQL5, REEP1, REEP3, REEP4, REEP5, REEP6, REL, REL-DT, RELA, RELB, RELCH, RELL1, RELL2,
RELN, RELT, REM2, REPIN1, REPS1, REPS2, RER1, RERE, RERG, RERGL, RESF1, RESP18, REST, RET, RETREG1, RETREG1-AS1, RETREG2, RETREG3, RETSAT, REV1, REV3L, REX1BD, REXO1, REXO2, REXO4,
REXO5, RF02164, RFC1, RFC2, RFC3, RFC4, RFC5, RFESD, RFFL, RFK, RFNG, RFPL2, RFT1, RFTN1, RFWD3, RFX1, RFX2, RFX3, RFX4, RFX5, RFX5-AS1, RFX8, RFXANK, RGCC, RGL1,
RGL2, RGL3, RGMA, RGMB, RGMB-AS1, RGS10, RGS11, RGS12, RGS14, RGS16, RGS17, RGS18, RGS2, RGS20, RGS22, RGS3, RGS4, RGS5, RGS6, RGS7, RGS9, RHAG, RHBDD1, RHBDD2, RHBDD3,
RHBDF1, RHBDF2, RHBDL2, RHBG, RHCE, RHCG, RHD, RHEB, RHEBL1, RHEX, RHNO1, RHOA, RHOB, RHOBTB1, RHOBTB2, RHOBTB2-AS1, RHOBTB3, RHOC, RHOD, RHOF, RHOG, RHOH, RHOJ, RHOQ, RHOQ-AS1,
RHOT1, RHOT2, RHOXF1-AS1, RHOXF1P2, RHPN1, RHPN1-AS1, RHPN2, RIBC2, RIC8A, RIC8B, RICTOR, RIDA, RIF1, RIGI, RIIAD1, RILP, RILPL1, RILPL2, RIMKLA, RIMKLB, RIMOC1, RIMS1, RIMS2, RIMS3, RIN1,
RIN2, RIN3, RING1, RINT1, RIOK1, RIOK2, RIOK3, RIOX1, RIOX2, RIPK1, RIPK2, RIPOR1, RIPOR2, RIPOR3, RIPOR3-AS1, RIPPLY2, RIT1, RITA1, RLBP1, RLF, RLIG1, RLIM, RLN3, RMC1, RMDN1,
RMDN2, RMDN3, RMI1, RMI2, RMND1, RMND5A, RMND5B, RMP24, RMP64, RMRP, RN7SK, RN7SKP103, RN7SKP11, RN7SKP110, RN7SKP114, RN7SKP116, RN7SKP122, RN7SKP123, RN7SKP125, RN7SKP134, RN7SKP152, RN7SKP168, RN7SKP175, RN7SKP192, RN7SKP196,
RN7SKP226, RN7SKP238, RN7SKP241, RN7SKP253, RN7SKP272, RN7SKP276, RN7SKP293, RN7SKP38, RN7SKP4, RN7SKP44, RN7SKP56, RN7SKP92, RN7SL1, RN7SL105P, RN7SL107P, RN7SL132P, RN7SL134P, RN7SL160P, RN7SL198P, RN7SL2, RN7SL217P, RN7SL253P, RN7SL258P, RN7SL299P, RN7SL3,
RN7SL30P, RN7SL329P, RN7SL346P, RN7SL350P, RN7SL35P, RN7SL36P, RN7SL371P, RN7SL382P, RN7SL408P, RN7SL413P, RN7SL418P, RN7SL443P, RN7SL444P, RN7SL446P, RN7SL454P, RN7SL456P, RN7SL496P, RN7SL4P, RN7SL519P, RN7SL51P, RN7SL521P, RN7SL525P, RN7SL531P, RN7SL555P, RN7SL569P,
RN7SL57P, RN7SL58P, RN7SL606P, RN7SL622P, RN7SL636P, RN7SL648P, RN7SL672P, RN7SL688P, RN7SL68P, RN7SL698P, RN7SL716P, RN7SL736P, RN7SL738P, RN7SL749P, RN7SL75P, RN7SL774P, RN7SL778P, RN7SL784P, RN7SL794P, RN7SL802P, RN7SL808P, RN7SL809P, RN7SL824P, RN7SL832P, RN7SL837P,
RN7SL847P, RN7SL854P, RNA5SP113, RNA5SP124, RNA5SP137, RNA5SP146, RNA5SP151, RNA5SP152, RNA5SP155, RNA5SP158, RNA5SP169, RNA5SP174, RNA5SP178, RNA5SP18, RNA5SP19, RNA5SP190, RNA5SP20, RNA5SP204, RNA5SP207, RNA5SP212, RNA5SP219, RNA5SP22, RNA5SP222, RNA5SP225, RNA5SP234,
RNA5SP240, RNA5SP241, RNA5SP242, RNA5SP243, RNA5SP259, RNA5SP273, RNA5SP281, RNA5SP282, RNA5SP283, RNA5SP304, RNA5SP31, RNA5SP324, RNA5SP333, RNA5SP338, RNA5SP373, RNA5SP392, RNA5SP40, RNA5SP400, RNA5SP402, RNA5SP408, RNA5SP409, RNA5SP429, RNA5SP442, RNA5SP477, RNA5SP487,
RNA5SP490, RNA5SP493, RNA5SP531, RNA5SP60, RNA5SP71, RNA5SP74, RNA5SP82, RNA5SP85, RNA5SP89, RNA5SP90, RNA5SP96, RNASE11, RNASE11-AS1, RNASE4, RNASEH1, RNASEH1-DT, RNASEH2A, RNASEH2B, RNASEH2C, RNASEK, RNASEK-C17orf49, RNASET2, RND1, RND2, RND3,
RNF10, RNF103, RNF103-CHMP3, RNF11, RNF111, RNF113A, RNF114, RNF115, RNF121, RNF122, RNF123, RNF125, RNF126, RNF128, RNF13, RNF130, RNF135, RNF138, RNF138P2, RNF139-DT, RNF14, RNF141, RNF144A, RNF144B, RNF145,
RNF146, RNF149, RNF150, RNF152, RNF157, RNF157-AS1, RNF166, RNF167, RNF168, RNF169, RNF170, RNF181, RNF182, RNF185, RNF187, RNF19A, RNF19B, RNF2, RNF20, RNF207, RNF212, RNF213, RNF213-AS1, RNF214, RNF215,
RNF216, RNF216P1, RNF217, RNF220, RNF222, RNF223, RNF224, RNF225, RNF227, RNF24, RNF25, RNF26, RNF31, RNF32, RNF32-DT, RNF38, RNF39, RNF4, RNF40, RNF41, RNF43, RNF44, RNF5, RNF6, RNF8,
RNFT1, RNFT1-DT, RNFT2, RNGTT, RNH1, RNMT, RNPC3, RNPC3-DT, RNPEP, RNPEPL1, RNU1-1, RNU1-100P, RNU1-103P, RNU1-108P, RNU1-132P, RNU1-148P, RNU1-150P, RNU1-155P, RNU1-16P, RNU1-19P, RNU1-2, RNU1-22P, RNU1-31P, RNU1-32P, RNU1-47P,
RNU1-5P, RNU1-67P, RNU1-7P, RNU1-80P, RNU1-82P, RNU11, RNU11-5P, RNU12, RNU2-10P, RNU2-17P, RNU2-19P, RNU2-2, RNU2-37P, RNU2-42P, RNU2-52P, RNU2-63P, RNU2-6P, RNU4-1, RNU4-11P, RNU4-15P, RNU4-18P, RNU4-2, RNU4-37P, RNU4-40P, RNU4-41P,
RNU4-55P, RNU4-63P, RNU4-71P, RNU4-92P, RNU4ATAC, RNU4ATAC16P, RNU4ATAC7P, RNU5A-1, RNU5A-7P, RNU5A-8P, RNU5B-1, RNU5D-1, RNU5E-1, RNU5E-10P, RNU5E-4P, RNU5E-6P, RNU5F-1, RNU6-1, RNU6-1008P, RNU6-1013P, RNU6-1016P, RNU6-1021P, RNU6-1039P, RNU6-1055P, RNU6-1067P,
RNU6-107P, RNU6-1096P, RNU6-1105P, RNU6-1106P, RNU6-1109P, RNU6-1128P, RNU6-1145P, RNU6-1154P, RNU6-1160P, RNU6-1177P, RNU6-117P, RNU6-1191P, RNU6-1201P, RNU6-1216P, RNU6-1231P, RNU6-1236P, RNU6-1257P, RNU6-1276P, RNU6-1291P, RNU6-1299P, RNU6-1300P, RNU6-1306P, RNU6-1309P, RNU6-1325P, RNU6-1327P,
RNU6-1337P, RNU6-161P, RNU6-168P, RNU6-169P, RNU6-171P, RNU6-173P, RNU6-174P, RNU6-188P, RNU6-197P, RNU6-2, RNU6-218P, RNU6-223P, RNU6-228P, RNU6-22P, RNU6-237P, RNU6-263P, RNU6-268P, RNU6-271P, RNU6-285P, RNU6-293P, RNU6-295P, RNU6-30P, RNU6-316P, RNU6-323P, RNU6-327P,
RNU6-332P, RNU6-335P, RNU6-341P, RNU6-360P, RNU6-365P, RNU6-369P, RNU6-387P, RNU6-394P, RNU6-397P, RNU6-406P, RNU6-40P, RNU6-411P, RNU6-426P, RNU6-430P, RNU6-433P, RNU6-437P, RNU6-444P, RNU6-450P, RNU6-454P, RNU6-474P, RNU6-494P, RNU6-497P, RNU6-509P, RNU6-541P, RNU6-552P,
RNU6-554P, RNU6-559P, RNU6-55P, RNU6-560P, RNU6-563P, RNU6-596P, RNU6-599P, RNU6-620P, RNU6-645P, RNU6-678P, RNU6-681P, RNU6-7, RNU6-709P, RNU6-711P, RNU6-728P, RNU6-730P, RNU6-743P, RNU6-744P, RNU6-745P, RNU6-757P, RNU6-777P, RNU6-8, RNU6-800P, RNU6-813P, RNU6-821P,
RNU6-823P, RNU6-826P, RNU6-833P, RNU6-845P, RNU6-864P, RNU6-874P, RNU6-880P, RNU6-883P, RNU6-884P, RNU6-89P, RNU6-9, RNU6-908P, RNU6-910P, RNU6-914P, RNU6-918P, RNU6-919P, RNU6-920P, RNU6-921P, RNU6-922P, RNU6-925P, RNU6-927P, RNU6-928P, RNU6-92P, RNU6-933P, RNU6-938P,
RNU6-951P, RNU6-953P, RNU6-992P, RNU6-993P, RNU6ATAC, RNU6ATAC11P, RNU6ATAC32P, RNU6ATAC34P, RNU7-1, RNU7-120P, RNU7-123P, RNU7-124P, RNU7-13P, RNU7-143P, RNU7-14P, RNU7-156P, RNU7-18P, RNU7-195P, RNU7-20P, RNU7-26P, RNU7-27P, RNU7-35P, RNU7-49P, RNU7-55P, RNU7-65P,
RNU7-81P, RNU7-88P, RNU7-90P, RNVU1-14, RNVU1-15, RNVU1-18, RNVU1-19, RNVU1-2, RNVU1-21, RNVU1-22, RNVU1-23, RNVU1-26, RNVU1-27, RNVU1-28, RNVU1-2A, RNVU1-3, RNVU1-31, RNVU1-34, RNVU1-4, RNVU1-6, RNVU1-7, RNY1, RNY1P1, RNY1P10, RNY1P5,
RNY3, RNY3P11, RNY4, RNY4P10, RNY4P18, RO60, ROBO1, ROBO2, ROBO3, ROBO4, ROCK1, ROCK1P1, ROCK2, ROGDI, ROM1, ROMO1, ROPN1B, ROPN1L, ROR1, ROR1-AS1, ROR2, RORA, RORA-AS1, RORB, RORC,
RP1, RP1L1, RP2, RP9, RP9P, RPA1, RPA2, RPA3, RPAIN, RPAP1, RPAP3, RPEL1, RPF2, RPF2P2, RPGR, RPGRIP1, RPGRIP1L, RPH3A, RPH3AL, RPIA, RPL10, RPL10A, RPL10L, RPL10P12, RPL10P3,
RPL11, RPL11P1, RPL12, RPL12P20, RPL12P25, RPL13, RPL13A, RPL13AP20, RPL13AP26, RPL13P5, RPL14P3, RPL14P4, RPL15, RPL15P20, RPL17, RPL17-C18orf32, RPL17P31, RPL17P4, RPL17P41, RPL18, RPL18A, RPL18AP14, RPL18AP5, RPL18P10, RPL19,
RPL19P2, RPL21, RPL21P112, RPL21P116, RPL21P122, RPL21P18, RPL21P2, RPL21P25, RPL21P43, RPL21P63, RPL21P7, RPL21P8, RPL21P92, RPL21P95, RPL22, RPL22L1, RPL23, RPL23A, RPL23AP11, RPL23AP12, RPL23AP18, RPL23AP65, RPL23AP66, RPL23AP71, RPL23AP77,
RPL23AP79, RPL23AP82, RPL23AP94, RPL23P6, RPL24, RPL26, RPL26L1, RPL26L1-AS1, RPL26P22, RPL26P4, RPL26P8, RPL27, RPL27A, RPL27P11, RPL27P6, RPL28, RPL29, RPL29P34, RPL3, RPL30, RPL30P1, RPL30P12, RPL30P9, RPL31, RPL31P13,
RPL31P24, RPL31P25, RPL31P29, RPL31P46, RPL32, RPL32P22, RPL32P29, RPL32P3, RPL32P30, RPL34, RPL34-DT, RPL35, RPL35A, RPL35AP17, RPL35P1, RPL36, RPL36A, RPL36A-HNRNPH2, RPL36AL, RPL36AP21, RPL36AP46, RPL36P1, RPL36P7, RPL36P8, RPL37,
RPL37A, RPL37A-DT, RPL37AP9, RPL38, RPL39, RPL39L, RPL3P7, RPL4, RPL41, RPL4P6, RPL5, RPL5P14, RPL5P28, RPL5P7, RPL6, RPL6P30, RPL7, RPL7A, RPL7AP38, RPL7AP4, RPL7AP47, RPL7AP6, RPL7AP60, RPL7AP74, RPL7AP80,
RPL7AP82, RPL7AP83, RPL7L1, RPL7L1P8, RPL7P25, RPL7P30, RPL7P37, RPL7P49, RPL8, RPL8P5, RPL9, RPL9P12, RPL9P14, RPLP0, RPLP0P10, RPLP0P2, RPLP0P3, RPLP1, RPLP2, RPLP2P4, RPN1, RPN2, RPP14, RPP21, RPP25,
RPP25L, RPP30, RPP38, RPP38-DT, RPP40, RPPH1, RPRD1A, RPRD1B, RPRD2, RPRM, RPRML, RPS10, RPS10-NUDT3, RPS10P1, RPS10P11, RPS11, RPS12, RPS12P29, RPS13, RPS14, RPS14P6, RPS15, RPS15A, RPS15AP29, RPS15AP30,
RPS15P1, RPS16P1, RPS16P4, RPS17, RPS17P6, RPS18, RPS18P3, RPS18P4, RPS18P7, RPS19, RPS19BP1, RPS2, RPS20, RPS20P28, RPS20P29, RPS21, RPS21-DT, RPS21P5, RPS23, RPS24, RPS24P12, RPS25, RPS26, RPS27, RPS27A,
RPS27AP4, RPS27AP6, RPS27L, RPS27P22, RPS28, RPS29, RPS29P20, RPS29P24, RPS29P25, RPS29P26, RPS2P17, RPS2P32, RPS2P36, RPS2P37, RPS2P53, RPS2P55, RPS3, RPS3A, RPS3P5, RPS4X, RPS4XP12, RPS4XP16, RPS4XP3, RPS4XP5, RPS5,
RPS5P5, RPS6KA1, RPS6KA2, RPS6KA2-IT1, RPS6KA3, RPS6KA4, RPS6KA5, RPS6KB1, RPS6KB2, RPS6KC1, RPS6KL1, RPS6P3, RPS7, RPS7P3, RPS8, RPS8P1, RPS9, RPSA, RPSAP31, RPSAP52, RPSAP65, RPSAP73, RPSAP74, RPTOR, RPUSD1,
RPUSD2, RPUSD3, RPUSD4, RRAD, RRAGA, RRAGB, RRAGC-DT, RRAGD, RRAS, RRAS2, RRBP1, RREB1, RRM1, RRM2B, RRN3, RRN3P1, RRP1, RRP12, RRP15, RRP1B, RRP36, RRP7A, RRP7BP, RRP8, RRP9,
RRS1, RRS1-DT, RSAD1, RSAD2, RSBN1, RSBN1L, RSF1, RSL1D1, RSL24D1, RSPH1, RSPH1-DT, RSPH14, RSPH3, RSPH6A, RSPO1, RSPO2, RSPO3, RSPO4, RSPRY1, RSRC1, RSRC2, RSRP1, RSU1, RTBDN, RTBDN-AS1,
RTEL1, RTEL1-TNFRSF6B, RTF1, RTF2, RTKN, RTKN2, RTL10, RTL6, RTL8A, RTL9, RTN1, RTN3, RTN4, RTN4IP1, RTN4R, RTN4RL1, RTN4RL2, RTRAF, RTTN, RUBCN, RUFY1, RUFY3, RUFY4, RUMY1, RUMY2,
RUNDC1, RUNDC3A, RUNDC3B, RUNX1T1, RUNX2, RUSC1, RUSC1-AS1, RUSC2, RUSF1, RUSF1-DT, RUVBL1, RUVBL1-AS1, RWDD1, RWDD2A, RWDD2B, RWDD3, RWDD3-DT, RXFP1, RXFP3, RXFP4, RXRA, RXRB, RXRG, RXYLT1, RYK,
RYR1, RYR2, RYR3, S100A1, S100A10, S100A11, S100A12, S100A13, S100A14, S100A16, S100A2, S100A3, S100A4, S100A5, S100A6, S100A9, S100B, S100P, S100PBP, S100Z, S1PR1, S1PR2, S1PR3, S1PR4, SAA2,
SAA2-SAA4, SAA4, SAAL1, SAC3D1, SACK1A, SACK1B, SACK1D, SACK1E, SACK1F, SACK1G, SACK1H, SACM1L, SAE1, SAFB, SAFB2, SAGE1, SALL1, SALL2, SALL4, SAMD10, SAMD11, SAMD12, SAMD13, SAMD14, SAMD3,
SAMD4A, SAMD4B, SAMD5, SAMD8, SAMM50, SAMMSON, SAMSN1, SAMSN1-AS1, SAMTOR, SAP130, SAP18, SAP18P3, SAP25, SAP30, SAP30-DT, SAP30BP, SAP30BP-AS1, SAPCD1, SAPCD2, SAR1A, SAR1B, SARAF, SARM1, SARNP, SARS2,
SART1, SART3, SASH1, SASS6, SAT1, SAT2, SATB1, SATB2, SATB2-AS1, SAV1, SAXO1, SAXO2, SAXO3, SAXO4, SAXO5, SAXO6, SAYSD1, SBDS, SBDSP1, SBF1, SBF2, SBF2-AS1, SBK1, SBK2, SBNO1,
SBNO1-AS1, SBNO2, SBSN, SC5D, SCAANT1, SCAF1, SCAF11, SCAF4, SCAF8, SCAI, SCAMP1, SCAMP1-AS1, SCAMP2, SCAMP3, SCAMP4, SCAMP5, SCAND1, SCAND3, SCAND3-AS1, SCAP, SCAPER, SCARA3, SCARA5, SCARB1, SCARB2,
SCARNA13, SCARNA16, SCARNA17, SCARNA2, SCAT1, SCAT2, SCAT8, SCCPDH, SCD, SCD5, SCDAL, SCEL, SCFD1, SCG2, SCG3, SCG5, SCG5-AS1, SCGB1D2, SCGB2A1, SCGB3A2, SCGN, SCHIP1, SCIN, SCLT1, SCLY,
SCMH1, SCMH1-DT, SCML1, SCML2, SCML4, SCN1A, SCN1B, SCN2A, SCN3A, SCN3B, SCN4A, SCN4B, SCN5A, SCN7A, SCN8A, SCN9A, SCNN1A, SCNN1D, SCNN1G, SCO1, SCO2, SCOC, SCP2, SCRIB, SCRN1,
SCRN2, SCRN3, SCRT1, SCRT2, SCTR-AS1, SCUBE1, SCUBE1-AS1, SCUBE2, SCUBE3, SCX, SCYL1, SCYL2, SCYL3, SDAD1, SDAD1P1, SDC1, SDC2, SDC3, SDC4, SDCBP, SDCBP2, SDCBP2-AS1, SDCCAG8, SDE2, SDF2,
SDF2L1, SDF4, SDHA, SDHAF1, SDHAF2, SDHAF3, SDHAF4, SDHAP1, SDHAP2, SDHAP3, SDHB, SDHBP1, SDHC, SDHD, SDK1, SDK2, SDR39U1, SDSL, SEC11A, SEC11C, SEC13, SEC14L1, SEC14L2, SEC14L5, SEC16A,
SEC1P, SEC22A, SEC22B, SEC22C, SEC23A, SEC23A-AS1, SEC23B, SEC23IP, SEC24A, SEC24B, SEC24C, SEC24D, SEC31A, SEC31B, SEC61A1, SEC61A2, SEC61B, SEC61G, SEC61G-DT, SEC62, SEC63, SECISBP2, SECISBP2L, SECTM1, SEH1L,
SEL1L, SEL1L3, SELENBP1, SELENOF, SELENOH, SELENOI, SELENOK, SELENOM, SELENOOLP, SELENOP, SELENOS, SELENOT, SELENOV, SELENOW, SELP, SEM1, SEMA3A, SEMA3B, SEMA3C, SEMA3D, SEMA3E, SEMA3F, SEMA4A, SEMA4B, SEMA4C,
SEMA4F, SEMA5A, SEMA5B, SEMA6A, SEMA6A-AS1, SEMA6A-AS2, SEMA6B, SEMA6C, SEMA6D, SEMA6D-AS2, SEMA7A, SENP1, SENP2, SENP3, SENP5, SENP6, SENP7, SENP8, SEPHS1, SEPHS1P6, SEPTIN1, SEPTIN10, SEPTIN11, SEPTIN12, SEPTIN14,
SEPTIN2, SEPTIN4, SEPTIN4-AS1, SEPTIN5, SEPTIN7, SEPTIN7-DT, SEPTIN7P1, SEPTIN7P2, SEPTIN8, SEPTIN9, SEPTIN9-DT, SERAC1, SERBP1, SERF2, SERGEF, SERHL, SERHL2, SERINC2, SERINC3, SERINC4, SERINC5, SERP1, SERP2, SERPINA1, SERPINA10,
SERPINA11, SERPINA12, SERPINA7, SERPINB1, SERPINB5, SERPINB6, SERPINB7, SERPINB8, SERPINB9, SERPINC1, SERPINE1, SERPINE2, SERPINE3, SERPINF1, SERPING1, SERPINH1, SERPINI1, SERTAD1, SERTAD2, SERTAD3, SERTAD3-AS1, SERTAD4, SESN1, SESN2, SET,
SETBP1, SETD1A, SETD1B, SETD2, SETD3, SETD4, SETD5, SETD6, SETD9, SETDB1, SETDB2, SETMAR, SETX, SEZ6, SEZ6L2, SF1, SF3A1, SF3A2, SF3A3, SF3B1, SF3B2, SF3B3, SF3B4, SF3B5, SF3B6,
SFI1, SFMBT1, SFMBT2, SFN, SFPQ, SFR1, SFRP2, SFRP5, SFSWAP, SFT2D1, SFT2D2, SFT2D3, SFTA1P, SFTA2, SFTA3, SFTPA2, SFTPD, SFXN1, SFXN2, SFXN3, SFXN5, SGCA, SGCB, SGCE, SGCZ,
SGF29, SGIP1, SGK1, SGK3, SGMS1, SGMS2, SGO1, SGO2, SGPL1, SGPP1, SGSH, SGSM1, SGSM2, SGSM3, SGTA, SGTB, SH2B1, SH2B2, SH2B3, SH2D1A, SH2D1B, SH2D2A, SH2D3C, SH2D4A, SH2D4B,
SH2D5, SH2D6, SH2D7, SH3BGR, SH3BGRL, SH3BGRL2, SH3BGRL3, SH3BP1, SH3BP4, SH3BP5, SH3BP5-AS1, SH3BP5L, SH3D19, SH3GL1, SH3GL2, SH3GL3, SH3GLB1, SH3KBP1, SH3PXD2A-AS1, SH3PXD2B, SH3RF1, SH3RF2, SH3TC1, SH3TC2, SH3TC2-DT,
SH3YL1, SHANK1, SHANK2, SHANK2-AS1, SHARPIN, SHB, SHBG, SHC1, SHC4, SHCBP1, SHF, SHFL, SHISA3, SHISA4, SHISA5, SHISA7, SHISAL2B, SHKBP1, SHLD1, SHLD2, SHLD3, SHMT1, SHMT2, SHOC1, SHOC2,
SHOX2, SHPK, SHPRH, SHQ1, SHROOM1, SHROOM2, SHROOM3, SHTN1, SIAE, SIAH1, SIAH2, SIDT1, SIDT2, SIGIRR, SIGLEC15, SIGLEC6, SIGLECL1, SIGMAR1, SIK2, SIK3, SIKE1, SIL1, SIM2, SIN3A, SIN3B,
SINHCAF, SIPA1, SIPA1L1, SIPA1L1-AS1, SIPA1L3, SIRAL1, SIRAL2, SIRLNT, SIRPA, SIRPB3P, SIRPG, SIRPG-AS1, SIRT1, SIRT2, SIRT3, SIRT4, SIRT5, SIRT6, SIRT7, SIVA1, SIX1, SIX2, SIX4, SIX5, SIX6,
SKA1, SKA2, SKA3, SKAP1, SKAP2, SKI, SKIC2, SKIC3, SKIC8, SKIDA1, SKIL, SKOR1, SKOR1-AS1, SKOR2, SKP1, SKP2, SLAIN1, SLAIN2, SLAMF8, SLBP, SLC10A1, SLC10A3, SLC10A4, SLC10A7, SLC11A2,
SLC12A1, SLC12A2, SLC12A2-DT, SLC12A4, SLC12A6, SLC12A7, SLC12A8, SLC12A9, SLC12A9-AS1, SLC13A2, SLC13A3, SLC14A1, SLC14A2, SLC15A2, SLC15A3, SLC15A4, SLC16A1, SLC16A10, SLC16A12, SLC16A13, SLC16A2, SLC16A3, SLC16A4, SLC16A5, SLC16A6,
SLC16A7, SLC16A8, SLC17A1, SLC17A2, SLC17A3, SLC17A5, SLC17A6, SLC17A7, SLC17A8, SLC18A2-AS1, SLC18A3, SLC18B1, SLC19A1, SLC19A2, SLC19A3, SLC1A2-AS2, SLC1A3, SLC1A4, SLC1A5, SLC1A6, SLC1A7, SLC20A1, SLC20A2, SLC22A11, SLC22A13,
SLC22A14, SLC22A15, SLC22A2, SLC22A20P, SLC22A23, SLC22A25, SLC22A31, SLC22A4, SLC22A5, SLC22A8, SLC22A9, SLC23A1, SLC23A2, SLC24A1, SLC24A4, SLC25A10, SLC25A11, SLC25A12, SLC25A13, SLC25A14, SLC25A15, SLC25A16, SLC25A17, SLC25A18, SLC25A18P1,
SLC25A19, SLC25A20, SLC25A21, SLC25A21-AS1, SLC25A22, SLC25A23, SLC25A24, SLC25A25, SLC25A26, SLC25A27, SLC25A28, SLC25A29, SLC25A3, SLC25A30, SLC25A32, SLC25A33, SLC25A35, SLC25A36, SLC25A37, SLC25A38, SLC25A39, SLC25A4, SLC25A40, SLC25A42, SLC25A44,
SLC25A45, SLC25A46, SLC25A48, SLC25A5, SLC25A5-AS1, SLC25A51, SLC25A5P5, SLC25A6, SLC26A1, SLC26A10P, SLC26A11, SLC26A2, SLC26A4, SLC26A5, SLC26A6, SLC26A7, SLC26A8, SLC26A9, SLC27A1, SLC27A2, SLC27A3, SLC27A4, SLC27A5, SLC27A6, SLC28A2-AS1,
SLC28A3, SLC29A1, SLC29A2, SLC29A3, SLC2A1, SLC2A1-DT, SLC2A10, SLC2A11, SLC2A12, SLC2A13, SLC2A14, SLC2A2, SLC2A3, SLC2A4, SLC2A4RG, SLC2A6, SLC2A9, SLC2A9-AS1, SLC30A2, SLC30A4, SLC30A5, SLC30A6, SLC30A6-DT, SLC30A7, SLC31A1,
SLC32A1, SLC33A1, SLC33A2, SLC34A1, SLC34A2, SLC35A1, SLC35A2, SLC35A3, SLC35A4, SLC35A5, SLC35B1, SLC35B2, SLC35B3, SLC35B4, SLC35C1, SLC35D1, SLC35D2, SLC35D4, SLC35E1, SLC35E4, SLC35F1, SLC35F2, SLC35F4, SLC35F5, SLC35F6,
SLC35G1, SLC35H1, SLC36A1, SLC36A2, SLC36A4, SLC37A1, SLC37A2, SLC37A3, SLC37A4, SLC38A1, SLC38A10, SLC38A11, SLC38A12, SLC38A2, SLC38A2-AS1, SLC38A4-AS1, SLC38A5, SLC38A6, SLC38A8, SLC38A9, SLC39A1, SLC39A10, SLC39A11, SLC39A13, SLC39A13-AS1,
SLC39A14, SLC39A3, SLC39A4, SLC39A6, SLC39A7, SLC39A8, SLC39A9, SLC3A2, SLC40A1, SLC41A1, SLC41A2, SLC41A3, SLC41A3-AS1, SLC43A1, SLC43A2, SLC43A3, SLC44A1, SLC44A2, SLC44A3-AS1, SLC44A4, SLC45A3, SLC45A4, SLC46A1, SLC46A3, SLC47A2,
SLC48A1, SLC49A3, SLC49A4, SLC4A11, SLC4A1AP, SLC4A2, SLC4A4, SLC4A5, SLC4A7, SLC4A8, SLC4A8-AS1, SLC50A1, SLC51A, SLC52A1, SLC52A2, SLC52A3, SLC5A10, SLC5A2, SLC5A3, SLC5A4-AS1, SLC5A6, SLC60A1, SLC60A2, SLC60A2-DT, SLC60A2P1,
SLC61A1, SLC66A1, SLC66A1LP, SLC66A2, SLC66A3, SLC67A1, SLC68A1, SLC6A1, SLC6A11, SLC6A12, SLC6A13, SLC6A14, SLC6A15, SLC6A2, SLC6A20, SLC6A4, SLC6A6, SLC6A9, SLC71A1, SLC71A3P, SLC75A1, SLC7A1, SLC7A10, SLC7A11, SLC7A11-AS1,
SLC7A13, SLC7A14, SLC7A2, SLC7A4, SLC7A5, SLC7A5P1, SLC7A6, SLC7A6OS, SLC7A7, SLC7A8, SLC7A9, SLC8A1, SLC8A2, SLC8A3, SLC8B1, SLC9A1, SLC9A3-OT1, SLC9A3P2, SLC9A5, SLC9A6, SLC9A7, SLC9A8, SLC9A9, SLC9B1, SLC9C2,
SLC9D1, SLCO2A1, SLCO2B1, SLCO3A1, SLCO4A1, SLCO4A1-AS1, SLCO5A1, SLCO5A1-AS1, SLEAR, SLF1, SLF2, SLFN11, SLFN12, SLFN5, SLIRP, SLIT2, SLIT3, SLITRK3, SLITRK4, SLITRK5, SLK, SLMAP, SLN, SLPI, SLTM,
SLU7, SLX4, SLX4IP, SLX9, SMAD1, SMAD2, SMAD3, SMAD3-AS1, SMAD4, SMAD5, SMAD6, SMAD7, SMAGP, SMAP1, SMAP2, SMARCA2, SMARCA4, SMARCA5, SMARCAD1, SMARCAD1-DT, SMARCAL1, SMARCC1, SMARCC2, SMARCD1, SMARCD2,
SMARCD3, SMARCE1, SMASR, SMC1B, SMC2, SMC3, SMC4, SMC5, SMC6, SMCHD1, SMCO1, SMCO2, SMCO4, SMCR8, SMDT1, SMG1, SMG1P1, SMG1P3, SMG5, SMG6, SMG7, SMG7-AS1, SMG8, SMG9, SMIM10,
SMIM10L1, SMIM10L2B, SMIM12, SMIM13, SMIM14, SMIM14-DT, SMIM15, SMIM19, SMIM2-AS1, SMIM20, SMIM26, SMIM29, SMIM29-AS1, SMIM30, SMIM31, SMIM36, SMIM43, SMIM5, SMIM7, SMKR1, SMNDC1, SMO, SMOC1, SMOX, SMPD1,
SMPD2, SMPD3, SMPD4, SMPD4BP, SMPDL3A, SMPDL3B, SMS, SMTN, SMU1, SMUG1, SMURF2, SMYD1, SMYD2, SMYD3, SMYD3-AS1, SMYD4, SMYD5, SNAI1, SNAI2, SNAI3, SNAI3-AS1, SNAP23, SNAP23P1, SNAP25, SNAP25-AS1,
SNAP29, SNAP47, SNAPC2, SNAPC3, SNAPC4, SNAPC5, SNAPIN, SNCA, SNCAIP, SNCAIP-AS3, SNCB, SNCG, SND1, SND1-IT1, SNED1, SNF8, SNHG1, SNHG10, SNHG11, SNHG12, SNHG15, SNHG16, SNHG17, SNHG18, SNHG19,
SNHG20, SNHG25, SNHG26, SNHG28, SNHG29, SNHG3, SNHG31, SNHG32, SNHG33, SNHG4, SNHG5, SNHG7, SNHG8, SNIP1, SNN, SNORA13, SNORA14B, SNORA16A, SNORA16B, SNORA17A, SNORA17B, SNORA21, SNORA24, SNORA24B, SNORA26,
SNORA31B, SNORA37, SNORA44, SNORA48, SNORA50C, SNORA57, SNORA63B, SNORA70C, SNORA70G, SNORA74, SNORA74B, SNORA74D, SNORA78, SNORA7A, SNORA80A, SNORA80B, SNORA80D, SNORA81, SNORA84, SNORA9, SNORC, SNORD104, SNORD110, SNORD114-15, SNORD114-18,
SNORD114-19, SNORD114-20, SNORD114-21, SNORD114-22, SNORD114-23, SNORD114-28, SNORD118, SNORD12, SNORD12B, SNORD12C, SNORD13, SNORD14E, SNORD15A, SNORD16, SNORD17, SNORD18B, SNORD19, SNORD1B, SNORD2, SNORD20, SNORD24, SNORD25, SNORD26, SNORD27, SNORD32A,
SNORD33, SNORD34, SNORD37, SNORD3D, SNORD3J, SNORD42B, SNORD43, SNORD45C, SNORD46, SNORD48, SNORD49A, SNORD50B, SNORD51, SNORD54, SNORD55, SNORD56B, SNORD58A, SNORD58B, SNORD59A, SNORD60, SNORD65C, SNORD70, SNORD83B, SNORD84, SNORD95,
SNORD96A, SNORD96B, snoZ196, SNPH, SNRK, SNRNP200, SNRNP27, SNRNP35, SNRNP40, SNRNP48, SNRNP70, SNRPA, SNRPA1, SNRPA1-DT, SNRPB, SNRPB2, SNRPC, SNRPD1, SNRPD2, SNRPD3, SNRPE, SNRPF, SNRPF-DT, SNRPG, SNRPN,
SNTA1, SNTB1, SNTB1-AS2, SNTB2, SNTG1, SNTG2, SNU13, SNUPN, SNURF, SNX1, SNX10, SNX11, SNX12, SNX13, SNX14, SNX16, SNX17, SNX18, SNX19, SNX2, SNX21, SNX22, SNX24, SNX25, SNX27,
SNX29, SNX29P2, SNX3, SNX30, SNX30-DT, SNX31, SNX4, SNX5, SNX6, SNX8, SNX9, SNX9-AS1, SOAT1, SOBP, SOCS1, SOCS2, SOCS2-AS1, SOCS3, SOCS3-DT, SOCS4, SOCS5, SOCS6, SOCS7, SOD1, SOD2,
SOD3, SON, SORBS1, SORBS2, SORBS2-AS1, SORBS3, SORCS1, SORCS2, SORD, SORL1, SORL1-AS1, SORT1, SOS1, SOS2, SOST, SOSTDC1, SOWAHA, SOWAHB, SOWAHC, SOX1-OT, SOX10, SOX11, SOX12, SOX14, SOX15,
SOX17, SOX2-OT, SOX21, SOX5, SOX5-AS1, SOX6, SOX7-AS1, SOX9, SOX9-AS1, SP1, SP100, SP110, SP140, SP140L, SP2, SP3, SP5, SP6, SP7, SP8, SP9, SPA17, SPAAR, SPACA3, SPACA6,
SPACA9, SPAG1, SPAG16, SPAG17, SPAG4, SPAG5, SPAG6, SPAG7, SPAG8, SPAG9, SPARC, SPART, SPART-AS1, SPAST, SPATA1, SPATA13, SPATA17, SPATA18, SPATA20, SPATA24, SPATA2L, SPATA3, SPATA3-AS1, SPATA32, SPATA33,
SPATA4, SPATA41, SPATA6, SPATA6L, SPATA7, SPATS1, SPATS2, SPATS2L, SPC24, SPC25, SPCS1, SPCS2, SPCS3, SPCS3-AS1, SPDEF, SPDL1, SPDYA, SPDYC, SPDYE4, SPECC1, SPECC1-DT, SPECC1L, SPECC1L-ADORA2A, SPEF2, SPEG
